Organism: Rattus norvegicus
Source: Gene Ontology annotations
Aspect: biological process
Evidence codes: IEA electronic annotation; IEP expression pattern; ISO sequence orthology; ISS sequence or structural similarity

Genes annotated directly (6):
- F2rl1 (F2R like trypsin receptor 1): involved in, IEA
- F2r (coagulation factor II (thrombin) receptor): acts upstream of or within, ISO | involved in, IEA; ISS; ISO
- F2rl2 (coagulation factor II (thrombin) receptor-like 2): involved in, IEA
- Hpgd (15-hydroxyprostaglandin dehydrogenase): involved in, IEP PMID:19383433
- Plek (pleckstrin): involved in, IEA; ISO
- F2rl3 (F2R like thrombin or trypsin receptor 3): involved in, IEA

Genes annotated directly: involved in, ISO (4):
- Dgkq (diacylglycerol kinase, theta)
- Iqgap2 (IQ motif containing GTPase activating protein 2)
- F2 (coagulation factor II, thrombin)
- Vps54 (VPS54 subunit of GARP complex)

GO term: thrombin-activated receptor signaling pathway
A G protein-coupled receptor signaling pathway initiated by thrombin binding to its receptor on the surface of a target cell, and ending with the regulation of a downstream cellular process.
Identifier: GO:0070493
Synonyms: thrombin receptor signaling pathway; thrombin receptor signalling pathway
Parent terms: is a G protein-coupled receptor signaling pathway
